GO term: alcohol dehydrogenase (NADP+) activity
Species: Mus musculus
Database: Gene Ontology annotations
Description: Catalysis of the reaction: an alcohol + NADP+ = an aldehyde or ketone + NADPH + H+.
Identifier: GO:0008106
Synonyms: alcohol:NADP dehydrogenase activity; aldehyde reductase (NADPH) activity; NADP-aldehyde reductase activity
Parent terms: is a alcohol dehydrogenase [NAD(P)+] activity
Child terms with annotated genes: aldose reductase (NADPH) activity (17); carbonyl reductase (NADPH) activity (13); all-trans-retinol dehydrogenase (NADP+) activity (15); 11-cis-retinol dehydrogenase (NADP+) activity (3)
Aspect: molecular function
Evidence codes: EXP inferred from experiment; IBA biological aspect of ancestor; IDA direct assay; IEA electronic annotation; ISA sequence alignment; ISO sequence orthology; ISS sequence or structural similarity; NAS non-traceable author statement

Genes annotated directly (16):
- Akr1a1 (aldo-keto reductase family 1, member A1): enables, NAS PMID:10842086; EXP PMID:20410296; IEA; ISO
- Kcnab3 (potassium voltage-gated channel, shaker-related subfamily, beta member 3): enables, IBA
- Cbr1 (carbonyl reductase 1): enables, ISS; IEA; ISO
- Akr1c21 (aldo-keto reductase family 1, member C21): enables, ISO; ISA PMID:12562828
- Akr1c12 (aldo-keto reductase family 1, member C12): enables, ISO; ISS PMID:10526179
- Rdh14 (retinol dehydrogenase 14 (all-trans and 9-cis)): enables, IDA PMID:25533474; IEA
- Miox (myo-inositol oxygenase): enables, IDA PMID:10944187
- Kcnab2 (potassium voltage-gated channel, shaker-related subfamily, beta member 2): enables, ISS; IBA; ISO; IEA
- Rdh11 (retinol dehydrogenase 11): enables, IEA
- Rdh12 (retinol dehydrogenase 12): enables, IEA
- Akr7a5 (aldo-keto reductase family 7, member A5): enables, IBA; ISO; IEA
- Akr1c13 (aldo-keto reductase family 1, member C13): enables, ISO; ISS PMID:10526179
- Akr1c20 (aldo-keto reductase family 1, member C20): enables, ISO; ISA PMID:12562828
- Kcnab1 (potassium voltage-gated channel, shaker-related subfamily, beta member 1): enables, ISS; IBA; ISO; IEA
- Akr1b1 (aldo-keto reductase family 1 member B): enables, IEA
- Akr1c6 (aldo-keto reductase family 1, member C6): enables, IDA (part of steroid biosynthetic process) PMID:12562828; ISO

Genes annotated directly: enables, IEA; ISO (4):
- Akr1b8 (aldo-keto reductase family 1, member B8)
- Akr1b7 (aldo-keto reductase family 1, member B7)
- Akr1b10 (aldo-keto reductase family 1, member B10)
- Dhrsx (dehydrogenase/reductase X linked)

Genes annotated directly: enables, ISO (6):
Akr1c14, Akr1c18, Akr1c19, Akr1cl, Aldh3a1, Cbr1b

Further genes annotated to more specific terms (17):
Cbr3, Dcxr, Rdh13, Akr1e1, Dhrs2, Rdh8, Rdh10, Dhrs3, Adh4, Dhrs1, Cbr2, Akr1d1, Dhrs7l, H6pd, Dhrs7, Dhrs4, Hsd11b1
